Phenotype: Stomach cancer
Species: Homo sapiens
Database: Human Phenotype Ontology gene annotations
Description: A cancer arising in any part of the stomach.
Identifier: HP:0012126
Synonyms: Gastric cancer
Parent terms: is a Neoplasm of the stomach

Genes with this phenotype in their diseases (34):
- AAGAB (alpha and gamma adaptin binding protein): Punctate palmoplantar keratoderma type 1 (ORPHA:79501, very rare)
- APC (APC regulator of Wnt signaling pathway): gastric cancer (OMIM:613659); Familial adenomatous polyposis (ORPHA:733, very rare)
- ATM (ATM serine/threonine kinase): Familial colorectal cancer Type X (ORPHA:440437, very rare)
- BLM (BLM RecQ like helicase): Bloom syndrome (ORPHA:125, very rare)
- BMPR1A (bone morphogenetic protein receptor type 1A): Familial colorectal cancer Type X (ORPHA:440437, very rare)
- BRCA2 (BRCA2 DNA repair associated): Familial colorectal cancer Type X (ORPHA:440437, very rare)
- BUB1 (BUB1 mitotic checkpoint serine/threonine kinase): Mosaic variegated aneuploidy syndrome (ORPHA:1052, occasional)
- BUB1B (BUB1 mitotic checkpoint serine/threonine kinase B): Mosaic variegated aneuploidy syndrome (ORPHA:1052, occasional)
- BUB3 (BUB3 mitotic checkpoint protein): Mosaic variegated aneuploidy syndrome (ORPHA:1052, occasional)
- CASP10 (caspase 10): gastric cancer (OMIM:613659)
- CDH1 (cadherin 1): CDH1-related diffuse gastric and lobular breast cancer syndrome (OMIM:137215, 5/5)
- CDKN2A (cyclin dependent kinase inhibitor 2A): Li-Fraumeni syndrome (ORPHA:524, occasional)
- CEP57 (centrosomal protein 57): Mosaic variegated aneuploidy syndrome (ORPHA:1052, occasional)
- CHEK2 (checkpoint kinase 2): Familial colorectal cancer Type X (ORPHA:440437, very rare); Li-Fraumeni syndrome (ORPHA:524, occasional); Li-Fraumeni syndrome 2 (OMIM:609265)
- COL14A1 (collagen type XIV alpha 1 chain): Punctate palmoplantar keratoderma type 1 (ORPHA:79501, very rare)
- ERBB2 (erb-b2 receptor tyrosine kinase 2): gastric cancer (OMIM:613659)
- FGFR2 (fibroblast growth factor receptor 2): gastric cancer (OMIM:613659)
- IL1B (interleukin 1 beta): gastric cancer (OMIM:613659)
- IL1RN (interleukin 1 receptor antagonist): gastric cancer (OMIM:613659)
- IRF1 (interferon regulatory factor 1): gastric cancer (OMIM:613659)
- KLF6 (KLF transcription factor 6): gastric cancer (OMIM:613659)
- KRAS (KRas proto-oncogene, GTPase): gastric cancer (OMIM:613659)
- MDM2 (MDM2 proto-oncogene): Li-Fraumeni syndrome (ORPHA:524, occasional)
- MSH3 (mutS homolog 3): MSH3-related polyposis (ORPHA:480536, frequent)
- MUTYH (mutY DNA glycosylase): Familial colorectal cancer Type X (ORPHA:440437, very rare); gastric cancer (OMIM:613659)
- NPAT (nuclear protein, coactivator of histone transcription): Familial colorectal cancer Type X (ORPHA:440437, very rare)
- PIK3CA (phosphatidylinositol-4,5-bisphosphate 3-kinase catalytic subunit alpha): gastric cancer (OMIM:613659)
- POLD1 (DNA polymerase delta 1, catalytic subunit): Familial colorectal cancer Type X (ORPHA:440437, very rare)
- POLE (DNA polymerase epsilon, catalytic subunit): Familial colorectal cancer Type X (ORPHA:440437, very rare)
- RPS20 (ribosomal protein S20): Familial colorectal cancer Type X (ORPHA:440437, very rare)
- SEMA4A (semaphorin 4A): Familial colorectal cancer Type X (ORPHA:440437, very rare)
- STK11 (serine/threonine kinase 11): Peutz-Jeghers syndrome (ORPHA:2869, occasional)
- TP53 (tumor protein p53): Li-Fraumeni syndrome (ORPHA:524, occasional)
- TRIP13 (thyroid hormone receptor interactor 13): Mosaic variegated aneuploidy syndrome (ORPHA:1052, occasional)
